Organism: Homo sapiens
Source: Enrichr library Rummagene kinases
Set type: gene sets mined from supplementary tables of open-access papers
Resource: https://rummagene.com/

Genes (29):
MAML2 APOBEC3D AGFG1 TMEM67 EVA1C PLOD1 ME1 FLI1 APOBEC3F DOK2 APOBEC3H KRT32 GRK3 SPOP PUS10 THEMIS2 CD72 KATNAL1 APOBEC3G ARHGAP30 CNOT11 FBXL7 EHD4 ANTXR2 DOCK2
THG1L APOBEC3B TUBB6 GAS2L3

Set: PMC10363146-41598 2023 38681 MOESM1 ESM.pdf-437-CDK2 CDK2
Study: PMC10363146
